autosomal dominant intellectual developmental disorder 44
Homo sapiens, Alliance of Genome Resources disease annotations

An autosomal dominant intellectual developmental disorder that has material basis in an autosomal dominant mutation of the TRIO gene on chromosome 5p15.2.

Identifier: DOID:0070074
Synonyms: autosomal dominant intellectual developmental disorder 44 with microcephaly; autosomal dominant mental retardation 44; autosomal dominant non-syndromic intellectual disability 44; Mercer-Ba syndrome; MICROGNATHIA-RECURRENT INFECTIONS-BEHAVIORAL ABNORMALITIES-MILD INTELLECTUAL DISABILITY SYNDROME; MRD44
Parent terms: is a autosomal dominant intellectual developmental disorder
Evidence codes: IAGP association of genotype and phenotype

Associated genes (1):
- TRIO (trio Rho guanine nucleotide exchange factor): implicated, IAGP
